aatf
Homo sapiens, Harmonizome dataset GeneRIF Biological Term Annotations

apoptosis antagonizing transcription factor. The protein encoded by this gene was identified on the basis of its interaction with MAP3K12/DLK, a protein kinase known to be involved in the induction of cell apoptosis. This gene product contains a leucine zipper, which is a characteristic motif of transcription factors, and was shown to exhibit strong transactivation activity when fused to Gal4 DNA binding domain. Overexpression of this gene interfered with MAP3K12 induced apoptosis. [provided by RefSeq, Jul 2008] (NCBI Entrez Gene Database, 26574)

Set type: biological term
Association: gene-biological term associations from literature-supported statements describing functions of genes
Measurement: association by literature curation

Genes (2):
AATF, JUN
